HDAC2 (histone deacetylase 2) (part 1 of 10)
Homo sapiens, GTRD 20.06

Method: at least one ChIP-seq meta-cluster of the factor in the promoter, -1000 to +100 bp from the transcription start site

Bound genes (26610):
MRRF, APAF1, LINC01273, LCORL, ZNF56P, PAFAH2, LOC101928053, TMEM123-DT, ACOX3, ENSG00000283356, PLBD1-AS1, NDUFA5, FBXO34-AS1, CCDC97, DLGAP1-AS4, WASHC5, GABRG3, NDUFAF1, ENSG00000282885, GPR155, TIGD2, DLG5, ARNT, TCF15, PRAME,
MAP3K4, TARM1, AC108097.1, AP003900.1, PEX11A, PREB, XPNPEP1, AL590787.1, GAN, ENSG00000233643, ADGRF5P1, ARHGAP10, SLC22A17, GFRA3, MZF1, GABRA3, VPS4A, RRP36, CENPQ, MT-TA, FIBCD1, ENSG00000213172, CCSAP, CALML4, RNF25,
AC011479.3, GSTA4, NCAPH2, MIR4662B, ENSG00000267239, AC134312.3, MIR670, ANKRD19P, PRR7, PAK4, LINC02418, CLDN9, GPRC5B, PIGQP1, AC013391.2, ENSG00000269110, STIM1-AS1, ABI1, ENSG00000224479, ENSG00000261067, ZCCHC7, GTF2E2, RNA5SP18, CCR5, ACOT9,
NAIF1, LOC105372558, SYNJ2-IT1, CCND3, RBMS3-AS2, XRCC6, ATM, UBL4A, ZNF730, ENSG00000272282, LINC02983, CARF, UBE2Q2P6, AC020612.3, AGMAT, TOMM20L, ADORA2B, FKBP9P1, HNRNPH1P2, ENSG00000274154, MIR5589, KIZ, ENSG00000231808, KLHL25P1, CAPG,
AC008443.4, MRPL27, C1S, HMGB1P32, DALRD3, AC015909.3, CASP7, ENSG00000225173, FGF13, PDGFRB, USP3, ROSSALIND, PHF13, ENSG00000260769, NOL11, GANC, GRK6, LY6D, POPDC1, MIR7845, LOC112268198, CEACAM16-AS1, PSMA7, MIR4733HG, TPPP,
MIR4787, CFAP299, FZD4, ENSG00000267076, ERICH6, CLIP2, ENPP7P1, GYG2P2, LINC02552, BBS10, NFE2L2, JMJD7, ENSG00000270919, THBS3, ENSG00000250362, ANGPTL6, PHKA2, TLL1, ENSG00000232504, ENSG00000168852, FAM21EP, TRA2A, PCDHGB9P, AC004839.2, AP1S2,
VPS25, AC005736.2, ENSG00000234062, ZC4H2, UFSP2, HAUS4, EGLN3, TPRKB, MICOS10, AC026688.2, CSK, LHX8, RNU6-960P, TRAJ46, MRPL12, RNF215, OXSR1, CORO1B, LOC105369147, PCOLCE, SPATS2L, AC008735.1, IGLV5-48, CYCS, CTXN1,
ZNF225-AS1, CEP70, ESPL1, ENPP7P4, ANAPC7, MIR3663, RTL6, ENSG00000251348, PRR15, HEPACAM2, FYB2, HSPA8, GOLPH3L, AC138393.3, LINC02104, ATCAY, BLZF1, SLIT2, TMEM272, ENSG00000228407, TMEM50A, AC005225.2, DOLPP1, MMADHC-DT, UBE2D2,
KLF10, DNAJC10, LAYN, MYPOP, SELENOM, FBXL22, ENSG00000234446, ZRANB1, TIMP2, LSM2, C1QTNF1-AS1, ENSG00000225369, UNC5D, ENSG00000241146, ENSG00000280022, FBXO27, AC015849.2, FAM86DP, AC016933.1, RPL13P5, DHX58, TFAP2E-AS1, ENSG00000254418, ACTB, ENSG00000262031,
AP1M2, SLC2A11, STK36, CAST, USH1C, MIR135B, MIR184, CCDC71L, MTFMT, AL645608.2, ENSG00000232260, AC117500.1, APTX, AHRR, LRRN1, RPS12P25, RFX6, LMOD3, NEDD9, SLC60A2-DT, LINC00570, ENSG00000225478, AL160411.1, ELOVL2-AS1, REN,
ENSG00000214559, AFF3, MED14, ACP2, PACSIN3, SBSPON, AL121672.1, ZNF710, TMEM37, ZNF69, KPNA2, AP000781.1, ANKRD65, ENSG00000230789, CANX, ENSG00000260519, DPEP2, ENSG00000271232, AC007780.1, ARPC2, NFIA, AC108448.1, PRKAR2A-AS1, RNU2-8P, AC040977.1,
MSX2, TMEM147-AS1, C10orf105, MCL1, ENSG00000182621, FICD, HSPG2, TMEM165, PCGF3-AS1, NEFL, CD38, ENAH, ENSG00000234692, STARD6, ENSG00000279491, TNFAIP1, LINC02739, DTWD1, ENSG00000259786, SSH2, CFL1P1, HADH, AL122125.1, RNU6-1104P, AC005828.4,
SBDSP1, ENSG00000259242, GAA, OGT, TRAJ28, SCGB1D1, SERINC4, LINC01637, LHX3, ENSG00000280175, ZNF236-DT, ZNF415, AK9, RNF26, ENSG00000248668, ENSG00000251396, ENSG00000271857, MAPKAPK5, COASY, LAPTM4A, MYRFL, SART1, FRMD4A, NPM1P36, ENSG00000228791,
ADCY8, DUSP12, RNU6-859P, ENSG00000251342, PLEKHA7, ENSG00000269811, AL355482.1, SMIM43, VIL1, KLLN, EPS8L2, GNG11, ENSG00000204110, ENSG00000232480, NBPF9, ENSG00000213344, ENSG00000182057, RUFY4, LOC105372705, DCUN1D5, SFN, ENSG00000235685, CIMAP1D, NAV2-AS4, CSPG4P13,
RN7SL741P, TLCD4-RWDD3, ENSG00000276805, OR5M8, DHPS, RN7SL38P, GALNT9, PPFIA3, AC092620.2, NLRP2, PTPRT-DT, NNMT, ANKHD1, MIR4449, MKNK1-AS1, ELMOD3, PRDM6-AS1, MCM3, ATP6V1B2, ENSG00000230910, AC010761.6, ENSG00000255992, ENSG00000225979, ENSG00000272869, ENSG00000280129,
CLGN, AC093152.1, MYO19, AC022182.2, ENSG00000260493, HSPA8P8, ZNF271P, CLU, DCDC2B, ING5, NSMCE3, CDR2-DT, AC008875.1, ATP7A, DSCR8, AC024610.2, ENSG00000236527, AL136361.1, ENSG00000228323, GRASLND, LRRC43, SOX2-OT, KITLG, CPVL, EGFL8,
CHPF, WASF3, SLC3A2, LRRC4B, CELF2, ENSG00000263252, OGFOD2, ENSG00000235058, ENSG00000264179, RPLP1, AC118553.1, AC018653.1, PEG3, FAIM2, AFF4-DT, SHISA6, KCNJ11, EEF2K, SLC14A2, AGAP1-IT1, FBXO22, SCAMP3, CNST, ENSG00000280665, ERCC3,
SOX18, SEMA6C, ENSG00000280444, AL049539.1, PLXNB1, ASB13, TOB1-AS1, MTATP6P9, CSGALNACT2-DT, HCG9, TH2LCRR, RGL3, ENSG00000213644, TNC, ACNATP, ENSG00000280303, PLXND1, ARNT2, INA, AC136475.7, DRD4, TMEM250, ZFP3-DT, CD180, CYP4F11,
CCT6P2, AC134682.1, SLC38A8, RNF4, ITM2BP1, AC007014.2, NAV2, ZBED8, BRWD1, MIR451B, TCF4, FIS1, EXOSC3, PROSER2-AS1, MTPN, AXDND1, WDR3, RPL7AP12, CCDC195, LOC283038, LINC02980, GRB2, NRF1, PRICKLE2-AS1, LINC02099,
OTUD4, ENTREP3, EDIL3, ENSG00000283590, AC053503.4, SLC48A1, CACNG2, CBX3P2, ZDHHC11B, UQCC6, CCNYL1, NOC2LP1, H2BC18, CST5, MCEE, CPE, MSH3, RBFOX3, NICN1, EIF2S1, SUMO3, POLD3, NAA80, KCTD21, AC093627.7,
TMEM151B, ENSG00000271018, RNU6ATAC40P, PGAP6, TEAD2, IGFL4, AC023830.2, IRX4-DT, AC140118.1, AL391119.1, ENSG00000279538, AL391095.3, TACO1, ENSG00000278965, ATP6V1C2, ZNF276, SPC25, RUSC2, HSP90B1, LOC107984010, FSCN3, SIX4, CORIN-AS1, STX5-DT, ABL2,
TAPBP, RN7SKP49, ATXN7, ENSG00000237021, RPS6KA2-IT1, EIF6, NTRK2, STEAP1, COL27A1, SLN, AC010325.2, MYBPH, ENSG00000259532, KBTBD4, LGI3, F11R, GTF2E1, NCKAP5L, CHRDL2, AC018358.1, HMGB3P29, SMUG1, ENSG00000279586, HEBP2, UBE2S,
AL671710.1, ENSG00000236200, LINC03065, ZNF711, NLRC3, PTK2, SIPA1, TBC1D10B, ZBTB25, IFIT1, DBN1, EIF2D, SERTAD4, DPH7, CDH11, FSIP2, WNK2, HLA-DMA, MIPEP, ECE1, FPGT-TNNI3K, ERH, ENSG00000241535, ENSG00000235243, H2AC20,
UCP2, SLX4, U47924.1, CHIC1, CD52, ENSG00000277718, PTCRA, ENSG00000240338, SLC18A1, TNK2, ENSG00000236940, GGT7, TOP2B, LINC01592, LRRC70, ENSG00000255358, PLA2G15, MIR6090, ENSG00000280893, DENND6B, RNASE4, SLC26A8, SON, EIF3D, CDC23,
SOWAHB, ENSG00000249249, FCAMR, LOC105377329, ENSG00000228340, GID4, ENSG00000269580, MAK, ERGIC3, FN1, SCRN3, RAB3IP, GPR108, PIK3C2B, SLC44A3, PSMD5, ARID4B, LOC107984367, DHRS12, ENSG00000254884, NCR3, DNAJC2, ACBD4, LGALS3BP, CLDN5,
PRB3, ENSG00000250381, RBBP6, CCDC120, ENSG00000277782, RNA5SP277, CEP43, AC022382.1, SHANK1, C9orf50, ANKRD9, FMOD, DUSP22, PREPL, FOXL2NB, UROS, CKMT2, AJ009632.1, TRMT11, MT-ND4L, ORAI2, ENSG00000231920, ZNF221, EXD2, KCNJ8,
NEK9, MROH6, GPR37L1, LIPT2-AS1, ENSG00000237947, RBM18, LOC124906712, RNVU1-28, ZMYND19, FAM167A-AS1, PIN1, TUNAR, LINC00240, C20orf204, GSG1, CCDC169, FCRL5, AC051619.8, CCDC39-AS1, WFDC5, ENSG00000188223, AC034102.6, BRME1, AL133299.1, ELOA,
ENSG00000249773, PIGO, FAM161B, AP1M1, VPS52, CYB5D2, CAB39L, DNM1, ENSG00000186448, LOC124900208, AC087392.5, ENSG00000232167, SACK1A-AS1, GNPNAT1, AC062015.1, NOC3L, RTN4R, TMEM54, RSPH3, INTS14, GPR63, AMER1, NAT9, MRPL42P6, HES1,
TBC1D1, AC060765.1, MIR6853, ZNF474, MED11, NEXN, SELENOP, DACH1, RBCK1, PLIN3, ENSG00000261348, NCEH1, ENSG00000280044, LINC01090, LINC01490, RPS19BP1, ENSG00000256566, DYDC1, LCNL1, ENSG00000272916, HSPA5-DT, AL132801.1, ADGRA2, ENSG00000260778, AC005944.1,
ENSG00000270781, RUNX1T1, KISS1R, ENSG00000254067, TSTD3, ACVR1, IL18RAP, ENSG00000273184, APPL2, GTF3C2, ENSG00000224620, HARS1, ORAI1, TTC24, SLC25A29, IGKJ3, PRR36, ENSG00000267299, TSKU, CHST10, TXNIP, YTHDF1, BPI, MRFAP1, AP000345.2,
PTPN23, GSDME, MRPS9-AS1, DDX20, TEAD3, DDIT4, PSMB10, ENSG00000260018, GAS2L1, C1orf167-AS1, ENSG00000218672, SRRM5, AC093424.1, FRYL, ENSG00000184012, CFAP77, SHLD3, OSM, ENSG00000171714, BMP2, ELOVL7, FEM1C, HOXB3, C2CD5, FANCI,
CCDC146, ENSG00000188086, EPHA4, SLC25A23, ENSG00000265451, XIAPP1, RCAN2-DT, AC105935.1, ENSG00000254553, C11orf71, DTX3, RNA5SP152, ENSG00000259080, KRTAP9-8, CYRIB, HACL1, AC100830.2, ZBTB44-DT, KLHL26, CEACAM19, AL162274.1, ZNF579, CHMP3, MIR4497, IRF2BP1,
CAV3, ENSG00000232963, LOC107985122, TNNI1, ENSG00000226004, SDC3, MTR, MIR6877, ENSG00000279747, CEP72, LOC732229, TMEM205, MIR337, AVL9, SEC16A, JAKMIP1, WDR31, NF2, MIR3909, GOLM1, ENSG00000258077, RN7SL649P, MEGF10, PURG, TNFSF10,
ENSG00000240520, DRC7, ENSG00000283295, SBDS, SIX5, DUSP23, NEDD4L, ENSG00000185168, AL590705.1, XRCC4, MAN1B1-DT, AC114803.1, FBXO25, PIGZ, ADCY7, ZNF606, RNA5SP46, MIER2, PROZ, ENSG00000254762, RNU6-936P, PRKAB2, ENSG00000256464, VWA7, GPC6,
E2F7, MIR130AHG, GLRX5, AC096540.1, SPDL1, ENSG00000233797, WWC1, SVOP, MIR4425, GGN, SLC9A7, SUGT1, MCOLN2, TNNC2, ENSG00000253923, FKBP2, ENSG00000272662, RN7SL290P, ENSG00000277072, AC022498.1, AL161729.1, ENSG00000249820, ENSG00000228835, IL10RB, ENSG00000273112,
BHLHE40, PRR25, LRATD1, SENP1, LEAP2, IKBKG, ME2, TNNT2, AUH, MISP3, SLCO4A1-AS1, ENSG00000279619, FANCB, ENSG00000233111, AC015912.1, RWDD3, LOC101928295, RPAIN, ENSG00000254610, MICU1, AC003982.1, ENSG00000223935, SNX10, RPL31P38, MRPL44,
INSIG1, TUBAP10, FN3K, ENSG00000232105, DDX19A, PCDHB5, UMAD1, RAB4A, BRCA1, ENSG00000258285, TBCC, AC126177.3, GADD45G, LINC01479, AC139887.1, ENSG00000226477, AC006299.1, CRAMP1, ATXN7L2, AC127029.2, ZNF746, WDR83, PSMC3, ZDHHC1P1, ENSG00000267014,
AC012668.1, ENSG00000219784, ENSG00000280429, ZNF534, AC008622.2, NHLH2, LINC00857, STK24, AARS2, RHOBTB1, NOP53, RNF103, CCR10, CACNB2, PIAS4, LRRC47, GUSB, AC026369.2, CD5L, TCIRG1, FAM3C, ENSG00000279407, RAET1K, PENK-AS1, MTARC2,
RASD2, SSBP1, AC004233.3, CPLX3, NIPBL, AC011445.1, MIR4443, LOC124902727, LFNG, MIR4441, ANKRD49, PLEKHD1, KAT14, SPRYD7, ENSG00000227790, HMCN1, RIT1, ENSG00000236505, DUSP1, RAD21L1, HID1-AS1, NHERF1, OTULIN-DT, TRO, RPS10P6,
RAB11B, GHRLOS, IGFBP7, EPHX2, ATP6V0C, NFASC, KIF16B, ENSG00000237265, DYNLRB1, PPP2R2B, TMEM17, MIR665, ENSG00000278993, SH3BP5-AS1, SNX33, TRDMT1, CRH, AL356441.1, IL5RA, ENSG00000249293, MANCR, KIF26B-AS1, ADRA2B, LOC124901858, C1orf74,
SERPINA1, AC040914.1, KRT18P58, AL158032.2, CENPP, TRPC2, PRPF8, YARS1, DGKQ, CRTC3, KATNB1, AC073389.1, AC010907.2, LIX1L-AS1, USP2-AS1, PDE9A-AS1, PACSIN1, NSMCE1, AC092745.1, ENSG00000178082, RNU6-188P, NSUN3, RABIF, HBB, AC011939.3,
MEX3C, EIF2AK4, GCNT2P1, CDKAL1, ENSG00000176912, ENSG00000274934, WDR73, CCL5, ENSG00000224222, TBC1D31, CRYZ, ENSG00000267506, ENSG00000250890, SEMA3B, ASS1P11, SMLR1, ENSG00000149443, TRDD3, ATP1B2, ACVR2B-AS1, AC093620.1, EEFSEC, DNAJB11, LINC01742, ENSG00000176124,
LRRC8C-DT, NLGN2, CDH10, LOC105376588, MIR4740, AKAP7, RNU6-222P, SFTPD, ENSG00000267375, SKA3, DMRTA1, ENSG00000240163, ARHGAP19-SLIT1, DCUN1D4, NDUFB1, ZZZ3, NT5DC3, LINC01143, ENSG00000270980, TAX1BP1, HSD3B7, ZNF697, SFRP4, AC103702.1, ENSG00000276116,
TMEM143, RGL2, LOX, PRKAR1B, NTAQ1, CMTM2, LINC01391, C3orf86P, PSTPIP1, RN7SL612P, FUT3, ZNF655, ADGRA3, AL590483.1, SLC25A20, SRP19, ENSG00000270711, MYO10, PDCL2, SLC33A1, ACAN, NDUFV1, KIAA1191, RASGEF1B, RPL34P5,
FAM86C1P, MIR22HG, SPIDR, FZD6, STAP2, EFNB2, PAQR5-DT, C5orf24, TP53I13, RAI14, ENSG00000258665, ENSG00000253086, GINS1, HYLS1, CERS5, ST8SIA6, FAM120A, AC011455.1, RPS2P3, HM13-IT1, AC012676.3, CLDN7, CYP17A1, DLST, FMC1,
YPEL5, GFPT1, VKORC1, CADM1, ARHGAP44, AC009041.1, GRM2, IL9RP4, LINC00898, G6PC3, GOLGA8A, ANO1, ENSG00000228801, PDGFRA, ADNP2, TPST1, AC100847.1, SPPL2B, CXCL6, FLOT1, CDPF1, NRSN1, DOCK7-DT, ING2, ENSG00000253266,
ENSG00000235010, GPRC5D, THAP8, GATA5, TMEM25, SPATA24, ZDHHC20, WDFY3-AS2, SNORD3J, ENSG00000256643, WWP1, PXN-AS1, PIPOX, ENSG00000207922, ENSG00000260005, UBE2QL1, ENSG00000229715, BARX1, ANKRD52, LOC124904795, ENSG00000218730, PTGIS, ALKAL1, TSKU-AS1, ENSG00000235084,
ENGASE, THSD7A, SLC16A3, CLDN25, RN7SKP17, ENSG00000237945, AC107926.1, ENSG00000245468, GJB3, AC068234.3, OSGIN2, ANXA9, STAC, AL513211.1, RNU6-182P, SAMD13, NIFKP4, AP001922.3, SEC14L4, CNNM2, TTLL8, AL020997.2, PLA2G12A, AC010486.1, ENSG00000274322,
ENSG00000229020, CDRT15, ENSG00000223777, ZFR, ADAMTS7P1, AL512310.9, TMEM151A, GDPD1, AL136099.1, RASSF4, EDRF1, ENSG00000214908, MLEC, CFAP47, KLHDC2, CLEC16A, MIR194-2HG, DPP10, ENSG00000271429, LOC124900192, PYGL, GARIN5A, PURA, AC073896.5, MIS12,
CBLN3, ZNF18, AC083801.2, ENSG00000232647, ENSG00000250257, LHX9, KLRC1, ENSG00000258674, MIR518C, ENSG00000245750, PLAC9P1, TIFA, CCDC63, ITGA3, VCF1, RAB3GAP2, PLPP6, CFL1, LRRC37A3, GTPBP4, UCP3, MIR338, ENSG00000233928, LOC105370455, SRSF4,
LAS1L, USP1, MAN2C1, JARID2, SLC25A16, EPS8, ENSG00000240132, GRIK2, AC006205.1, ZP1, FSCN2, OXSM, MIR1258, AC091564.5, AC020934.2, EEF2KMT, BICDL1, SFT2D2, TTI1, CDKN1C, LINC03002, IFNA5, CEP135, C8orf33, TMEM254,
FRMD4B, GATA3-AS1, RAPGEFL1, GPHRB, UQCC4, ASB6, EPS15L1, NKIRAS2, TCP11L1, CDKN2D, TTC12-DT, CRB3, RBX1, AC008522.1, LOC105370024, TPX2, AL133215.3, AC015813.4, LINC02106, LRRC78P, ENSG00000283563, NABP1, SYT7, PHF1, CALCP,
FURIN, GPAT3, GPT, MICA-AS1, PCYOX1, DPY19L2, ENSG00000267228, IL19, SAXO5, ENSG00000270652, ENSG00000254352, SMARCAL1, SGK1, GPATCH2L, ENSG00000265179, BLTP3B, ENSG00000271609, AC002470.1, ESM1, CHD1, MIR6856, AC113608.2, ENSG00000227722, MIR5705, CETN3,
NFRKB, CSTF2, RN7SL176P, ENSG00000267146, FOXJ2, RN7SKP4, MYCNOS, SNX15, LOC124908058, EFCAB10, ARL6IP1, ENSG00000272969, AL109811.4, MFAP3, ENSG00000232114, ESYT2, MRI1, AC009088.3, AC015871.4, AL354892.2, LINC02213, AL356310.1, GLYATL1, MED23, HDDC3,
AC005486.1, LINC02953, ENSG00000226188, ENSG00000235205, GAL3ST4, AC010761.2, CHN2, MSLN, LINC00592, SCAF11, SMG8, ADGRL4, EDARADD, RNU1-38P, CYP2A6, LOC124901861, ENSG00000261039, TNRC6C-AS1, PTGR1, NRG4, ZFP14, SRPRA, ENSG00000239218, ENSG00000276141, AC087289.1,
CTNNA1, SLC2A9-AS1, TREML1, CELSR2, ADGRG1, SPCS2, TRERF1, AL031848.1, ENSG00000248275, ENSG00000255835, ZNF492, STARD13-AS, ENSG00000272677, C2CD2L, ENSG00000258493, CDKN2C, GPR37, LAMA1, SAYSD1, ENSG00000246898, ENSG00000272068, SOX15, RAB34, MMP3, ZNF688,
AC113398.2, AL357033.3, CCDC152, RNU7-74P, SCP2, MIR5683, ELP5, TTLL11, KLHDC10, UTP3, TBXAS1, MDH2, ENSG00000259316, ENSG00000281566, SLC16A1, ETAA1, PDYN-AS1, RNU6-411P, ADAR, ENSG00000263013, AC010997.2, ENSG00000283201, KDM3A, SIRT2, SMOC2,
RANBP3, IL12RB1, CNTFR, ENSG00000217862, ZNF268, AC087500.2, YBX2, DCAF5, NELL1, C2CD4B, ENSG00000267662, MSGN1, ERV3-1, OS9, AC093523.1, DNAJC30, ALG1, CYP2J2, RBBP8NL, BUD13, ENSG00000231878, PTGER4, ISM1, COBLP1, LINC01013,
MRPL51, AL358332.1, ZNF165, ENSG00000232482, ENSG00000225098, SAE1, LOC100130548, MIR5587, MESDP1, RBPMS-AS1, SNX4, LINC00706, DEUP1, ABCG2, C4orf54, ENSG00000231086, ENSG00000225413, ENSG00000278678, AL358781.1, ENSG00000231369, UBR4, RFX7, ENSG00000279686, GTPBP8, KLHL28,
LAMP5, MIR541, NR1H3, TM4SF1, ENSG00000229816, VPS9D1, EREG, LOC124900516, AC068993.2, RPL6P4, MBD1, ENSG00000216378, MIR9-3HG, PROK2, DBR1, BCAP31, CLPTM1L, APCDD1L, RNU2-13P, TADA2B, RNU6-975P, XKR5, ENSG00000277142, ENSG00000219387, ZNF460,
CCDC194, C19orf67, AC082650.1, ACADL, TCEAL1, MYL6, HMGXB3, TMEM109-DT, NT5M, ENSG00000235818, PRDM5, LINC00578, ENSG00000242771, SLC25A30, RASAL1, EMP1, ZNF490, ENSG00000228158, GRK3, CYBA, ITGB7, KCNC4, TICAM2, AC133550.3, FMR1-AS1,
CALHM3, ENSG00000272081, RRM2, ENSG00000280032, ENSG00000228709, BIRC7, UNK, ADIPOR2, CDC42SE2, STAU2-AS1, ENSG00000273750, CDC6, NFIC, AC079248.1, ENSG00000267063, LOC100310782, SMARCD1, IER3IP1, KBTBD11-AS1, PDPK1, ILKAP, ENSG00000226900, PFN4, RNU6-554P, ENSG00000280194,
R3HDM1, PITPNM3, FRG1BP, NDUFA7, WNT3, RNU6-970P, ENSG00000228935, ENSG00000227755, RARS2, FHAD1, STAT4, LOC107985579, TLX3, CDAN1, RNU7-14P, PNLDC1, RPSAP25, STRN3, MKKS, PSMB3P2, ENSG00000271180, ENSG00000186184, RN7SKP289, AC080013.5, LOC100129554,
ZNF781, EGFR, MED28-DT, WNT5A, AK4, EFCAB7, TBX19, VCPIP1, CCNO-DT, FOXO4, METRNL, UBE2R2-AS1, PRSS36, CIAPIN1, IYD, POTEF, MAGT1, RNU6-1013P, CACNA1G-AS1, ENSG00000256664, BCL3, FLRT2, VWA1, PKP4-AS1, FGF7,
MESP2, YBEY, STAB1, AA06, PUS10, LPIN1, ARHGAP9, KASH5, RMDN1, C2, TIPE1, ENSG00000267530, MOAP1, RPL23A, AC118754.2, CYP20A1, IGFBP6, EVA1CP1, MYO1A, MIR4526, HMGB1P36, LYVE1, PTDSS2, LINC02493, AC025187.1,
MPO, CDK4P1, FGF10, LINC03052, JPH3, LOC124904917, RAP1GAP2, ENSG00000259374, AC234778.2, RNU6-353P, NUP50-DT, FAM225B, PARVB, CBX7, ENSG00000254952, AL139081.1, ANKFN1, COL1A1, CLIC5, RHOU, KCNC2, AL732314.6, LOC105372068, MARCHF5, TMEM268,
LINC02749, LURAP1, TSPAN1, ENSG00000259699, MAPK8IP2, SPOCD1, ADGB-DT, WASL, BCKDK, TRBJ2-1, PDE8A, ENSG00000265261, TNRC6B, ENSG00000277583, C1QL1, RPS19, OR7E94P, LINC01216, AL513412.1, VAV2, REEP3, OGFOD3, AC005740.4, ENSG00000244239, HDAC5,
NANOS1, ENSG00000233275, CLDN15, USP4, DOCK6, IL21R, PIK3C3, TAGAP-AS1, MTOR, RPL21, RPA3, GARIN1B, ENSG00000258104, AP001005.3, RPS17P5, RNASE11, MXD4, APOA5, MED8, LOC100128079, AL023806.1, GATAD1, ENSG00000226779, ENSG00000186301, GADD45A,
ENSG00000269711, PRRX2, ARID1A, TTF2, ZNF833P, SLFN12, AL357673.2, LOC102723896, NUP93-DT, TDRD10, KIF20B, KU-MEL-3, AF241728.1, TIGD5, ENSG00000266913, SAPCD2, POFUT3, AC008825.1, ENSG00000219532, ENSG00000204060, AL590483.2, ZNF20, BZW1-AS1, ENSG00000230140, TTC19,
TRAF7, SLFNL1-AS1, CFAP263, STK10, MYEOV, ENSG00000227543, HEATR5A, MCM10, FBXO46, ENSG00000271484, LOC102723324, CRLF1, PTH1R, BX284668.6, PPP4R3B-DT, AC068790.3, BAIAP2L1, RND1, AL139286.2, LINC01914, MIR6772, MIR146B, NUDT7, DSCC1, AC118658.1,
AL117332.1, TPMT, LINC01928, ENSG00000272139, PRKACB, PHYKPL, TAMM41, ENSG00000279841, PIERCE1, AC012615.5, ENSG00000180071, ENSG00000270868, MAP7D3, ARL15, ENSG00000260729, HACD4, ENSG00000263873, SPINT2, RHOV, PNMA8C, SLC18A2, AC079336.1, VDAC1, DNAJC14, TBC1D4,
RNU7-23P, ENSG00000234476, COMMD1, LINC00964, RPS4XP16, AL355810.1, RPL21P50, ENSG00000238132, ENSG00000254119, MIR642B, ZNF227, HSPA9, SORBS2, TRAPPC2, POU2AF1, NLGN1-AS1, PANK2, TMEM243, STAT3, RPS20P25, ENSG00000257364, SORBS3, PPP1R8, LOC100507053, STRAP,
UBE2A, TMED3, CDK17, FAM135A-AS1, MIR6880, GAS1RR, LRRC17, ENSG00000236811, TEX261, MRPL20, MT-CO1, STMP1, C8orf58, SERPINE1, NOD2, MAP1LC3B2, CD81-AS1, MLNR, SLC12A2, RNU6-1073P, REXO2, GNL1, HAX1, TMEM132B, MDFIC,
ENSG00000105889, RPL35, ENSG00000249846, MIR2276, FBXO8, HFE, SPDEF, MIR6730, ENSG00000216775, DRC2, ARHGEF2-AS2, TMEM184C, DLAT, LRRC73, ELAVL3, ENSG00000227398, SHANK2, PPP2R5A, USP2, ACOT2, MAP2K1, CFAP418, TGM4, CASZ1, DPY19L2P2,
KLHL2, AC007556.1, EPB41, CNPY2, RIC8A, WDR35-DT, ENSG00000283625, SDK1-AS1, TRIM58, ENSG00000241754, PKDCC, RBP4, MEIS2, GFI1B, NXNL2, ENSG00000254308, ENSG00000229365, AC244034.2, KIAA0408, NOCT, ENSG00000267059, CABP1, RPSAP64, LOC124905176, AC111170.2,
ZNF554, CLK4, LRP4-AS1, LOC101927018, LEFTY2, USP10, SHOX2, SLC10A3, ENSG00000278875, LINC03102, MIR1225, NTSR2, ZNF85, NR4A3, AC007218.1, MTMR14, CECR2, NICOL1, BUB1, ENSG00000234678, AC024060.1, PLCL2, MIR3646, TAX1BP3, DMD,
PDE6D, ZNF821, NMRK2, ENSG00000276680, SLC7A9, HP, RPS18, AL512408.1, PPIL6, MAPK11, ENSG00000183148, RPL31P29, PIH1D1, SARNP, ITPR1, RNA5SP318, DHCR24, DDTP1, SUPT3H, NOTCH3, ENSG00000236519, MIR193B, COLGALT2, GPR27, AC007663.3,
MRPL41, MIR4706, TSNAX-DISC1, AL049536.1, MSH2, NUDT17, UMPS, ENSG00000251334, ANXA11, AC016542.1, JMJD8, IFTAP, ST3GAL2, SERP2, ENSG00000238058, ENSG00000230682, MIR1245B, ENSG00000275468, AC127496.5, ENSG00000215483, STK25, CSRNP2, RUSF1-DT, CRYGB, TBC1D2,
EIF2B1, DYNLL2-DT, DES, ENSG00000248337, EFCAB6, ENSG00000224946, AC005013.1, ANKDD1A, ENSG00000264187, ENSG00000225513, ENSG00000258072, ENSG00000283663, ENSG00000272523, MELTF-AS1, GP9, MIR6802, ENSG00000248577, CACHD1, ROR1, PEMT, RNA5SP362, AC018926.2, DKK2, AC079834.2, GCNT1,
PWP1, HOATZ, BHLHA15, AP005262.2, YAP1, FSTL3, ENSG00000238251, ISY1, AC010735.2, AC127537.1, KNTC1, AC090587.2, MAP2K4, ENSG00000100101, R3HDM2, RPRD2, LCMT1, ENSG00000279394, ENSG00000230256, DNAJC12, RNF38, HELQ, ZNF337-AS1, RN7SL255P, GJD2,
IFT74, ENO3, ENSG00000257376, MYO9B, ELOVL6, HSF4, TIPIN, AC096577.1, TRIM11, ENSG00000270332, UBA52, LIPG, AL139022.2, PARVG, SMIM10, ME1, RBM12, TMEM47, ATXN7L3, SCRIB, AP000553.3, MIR604, ENSG00000235371, NUDT19P4, AP3S1,
MFSD6L, LOC101927551, ENSG00000252850, LANCL1, ENSG00000224505, GFUS, PRKG1, GRHL2, CTSL, CLMB, HPGD, RMDN2, LCE1E, WDR46, RNF139-DT, AC093157.2, HOXB-AS1, AL121796.1, LINC02210, ENSG00000283010, RPL21P117, ENSG00000140650, RPL37A, TESPA1, MYL12A,
MCF2L2, LINC03100, AC124944.1, AL450344.1, ENSG00000268751, ENSG00000250644, STK17B, ENSG00000271784, NDUFS2, ENSG00000280362, KRTAP13-3, MFSD6, CEBPB, TFPT, SPG11, ENSG00000278337, PAIP1, MPZL2, DAAM1, CCDC32, HAO2, MB21D2, UBN1, ALDH4A1, LIPA,
ENSG00000260274, NFKB1, ENSG00000227799, NOD1, FAM168A, ZNF576, IDUA, LINC01843, TRMT2A, F2, ZNF454, LPCAT2, MIR4274, PLBD1, CACNB3, AC067817.1, MIR607, PTPN12, LHB, ENSG00000253819, HSD52, ASIC1, BDP1, HABP2, GEMIN5,
ADAM28, ENSG00000271200, NAPG, ACOX1, ZFP69B, SLC38A10, AC092611.3, CYP3A5, TUBAP11, ENSG00000231031, RPH3A, MTND5P11, PSMD3, SLC28A2-AS1, ENSG00000282836, CDRT8, AC006296.2, NOC2L, FBXL4, AFG3L1P, SLC7A6, STOML2, LOC124904478, FAM168B, LINC00881,
MLC1, TBC1D20, JUND, ENSG00000236073, MPDZ, SNX5, LINC00484, MAN2A2, SIGLEC1, ERF, PDLIM4, AC005757.1, ELAPOR2, PTGR3, DACT3-AS1, NAP1L5, ENSG00000280178, GLUL, PPFIA1, NCBP1, SETD9, LIAT1, FAM221A, LNCATV, LOC101929021,
PPP1R12C, ENSG00000276385, LOC105369329, ESS2, GGT5, NLRP14, ENSG00000226025, MFAP1, MLYCD, AC114877.1, VPS35L, ARG2, SNORA2A, NOC4L, ENSG00000278480, AC137579.1, MIR9-1, AC012213.2, ARL5C, IER2, Z82244.2, ADIPOQ, ADCY6, LINC00989, CYP26B1,
CEBPD, CUL1, CIMIP6, NPHP3, ENSG00000279588, ENSG00000258658, FSHR, ENSG00000225422, SREBF2, ICMT-DT, TIMM9, ENSG00000251648, MIR6799, RNU5F-2P, ENSG00000271959, LINC01638, NRN1, ZCCHC18, ZDHHC6, MLLT10, AC027277.2, IPO8, D21S2088E, FZD3, PADI6,
AL034548.1, AGBL5-AS1, ENSG00000215448, DOK7, CYB561, SAMHD1, FARS2-AS1, MOB3A, VPS53, ZNF850-DT, C8orf48, AL445645.1, CELF3, ZNF561, DGUOK, CD99, EPHX1, MAP6, SSRP1, CCM2, MIR4487, PLPPR1, MLXIP, UBE2F-SCLY, COL8A1,
ENSG00000270607, ENSG00000233720, ENSG00000266202, TAF6L, TSTD1, PCDHGB6, TPCN2, AL357127.1, ENSG00000259348, ENSG00000272400, ENSG00000253570, SMASR, ENSG00000231703, BLNK, AL158211.2, H2BC6, SCHIP1, CARD10, HTR5A, TBCK, HCG20, PITRM1, LINC02139, ENSG00000259375, TANK,
TSACC, HNRNPMP2, COX7C, MBD3, GAS2L3, DDIT4L, TXK, RNU1-83P, ENSG00000232027, ENSG00000279227, FP325332.1, RPL18, ENSG00000251118, FMO5, RSAD1, FYCO1, SLIRP, ENSG00000236255, KRTAP4-6, FBLIM1, SNORD24, RMP24P1, AC078820.1, BCL2L12, PIK3CA-DT,
LINC02205, POU4F1, ZC3H7A, RPSAP1, FANCM, ENSG00000223012, DUOX1, RNVU1-26, AFG2B, RAG2, AC018761.1, ENSG00000261431, SCG5, AL008729.2, PPP1CA, RNU6-925P, MIR142HG, AL353803.4, ENSG00000267002, TRPV6, IWS1, MACF1, GPX2, SMG9, ITGAL,
KIF1A, MAPKBP1, ENSG00000243491, ASAH2B, TLE1, LINC01252, ELOVL4, HUNK, IZUMO1, FBXL5, ENSG00000278982, ZNF542P, AL157871.2, SMAD1, OGDH, TMEM18, TBILA, SNHG29, LRRC3-DT, NDNF, FBXO30, KAT5, CPEB1-AS1, FOXJ1, AL139349.1,
ENSG00000260537, CNR2, RNA5SP190, DLGAP2, AL160004.1, ERN2, TAF1A-AS1, A1CF, TSPYL4, HSPA1L, SYCN, MASP1, AC083843.2, TRAPPC2B, LILRP2, H2BC11, MT-TC, RPL39L, SAPCD1, OR8B10P, SNHG18, SMIM28, SGMS1, AC005696.1, RIMS2,
LRRC28, LOC124905170, ARSK, PITX1-AS1, ENSG00000264834, TRIM26, ERICH6B, ENSG00000257878, AC010973.1, BRCA2, MRGBP, ZNF691-DT, SCARF2, OLFML3, ENSG00000258082, ZNF800, ADCK1, AL450267.1, CFAP96, PCDHB3, CITED2, ENSG00000266575, AKR1C7P, ZSCAN1, HMGXB4,
TMEM61, KBTBD8, PPID, IL7, PALM2AKAP2, MRPS31P5, RPS15AP30, ENSG00000225640, LOC93429, 7SK, UBE2G1, ENSG00000235285, ARHGEF4, NDUFS6, FBXO24, GAPDH, DUT, EIF4A1, Z82202.1, ENSG00000228288, IRAG1, FAM241A, AL160006.1, GIPC3, ENSG00000258739,
CCDC87, LUZP2, ENSG00000231907, RAPGEF6, C1orf52, NKRF, ENSG00000232098, ERCC2, AL136439.1, ENSG00000231802, HNRNPC, ZKSCAN1, IRS4, MISP, TAF1, IFRD1, COQ7-DT, AC010632.1, HELB, ENSG00000228933, MCM9, ENSG00000279637, SAMD15, ENSG00000276556, RND2,
LRRC37A6P, CKMT2-AS1, ENSG00000270255, MAP2K4P1, RNF125, LSM1, NDFIP2-AS1, SEPTIN9, EMILIN3, ENSG00000237499, LRRC7, ANXA1, ENSG00000226803, HID1, STX1A, KRTAP10-6, ATL3, AP001007.3, GRM8, TRIQK, CDCA4, F5, TMT1B, FAM86EP, ROBO3,
CNRIP1, ENSG00000260678, HLA-J, CENPK, RNU5B-1, MIR5698, AL139002.1, HHAT, GLUD1P3, ADGB, FDXACB1, ENSG00000272617, ENSG00000270837, PAPSS2, ENSG00000279140, RRS1-DT, ENSG00000245322, TPBGL, ENSG00000164393, AIRE, CDH23, SGMS2, MSH6, ENSG00000237458, SMIM22,
SKA1, PROM2, MIR4531, ENSG00000236816, PNKP, RNA5SP397, ENSG00000232089, CXCL1, BRD3, POLE, TMEM9, TIGIT, ENSG00000228045, MEF2D, GCC2-AS1, AC067751.1, CALCA, ENSG00000278694, ENSG00000280285, TECR, UPF3A, FAM13A, ENSG00000272834, ENSG00000254427, AC005154.3,
C3orf38, SNORA26, CFAP206, LINC00667, BTC, SETD1B, CEMP1, DAP-DT, PSORS1C1, ANXA4, LINC00642, LINC02710, RAG1, PPP2CB, FAT3, ENSG00000257920, AC005920.1, MIR412, REG4, BPIFB1, CREB3L4, COX6CP5, LINC00907, LTA, RN7SKP122,
THRB, EXOC6B, AC111149.2, SLC15A4, PPA1, VIRMA-DT, PATZ1, CUBNP3, NUDT2, MUSK, MKS1, RNU6-371P, TXNRD1, MROH8, LDLRAD1, CNIH3, AMMECR1, TST, LOC105375992, AP002770.1, AL049840.4, PCBP4, FAR2P3, GALNT10, SCAF4,
DSTN, MAPK8IP1, IL16, MIOS, CYSTM1, AL008721.2, APP, GSK3B, ENSG00000249096, TRAV8-6, FCHSD1, PRDX2, RAD23A, NINJ1, FAM199X, ABHD17C, GYG2, SLC25A48, BAZ2A, RNF212, RDM1, GGNBP2, RASA2, ENSG00000213455, RNU6-1309P,
ZNF706, PTPRM, ENSG00000260007, PLA2G2C, LINC01091, AC022201.2, HPDL, HDHD2, LINC00862, AGPS, LINC00469, SIDT2, RAD51AP2, EAF2, ENSG00000254336, UBL7, GLIPR1L2, HGS, PRDM6, ABHD5, AC091271.1, MIR320A, CDK16, HEIH, LOC100420899,
ENSG00000279273, ENSG00000229167, Z99943.1, KCTD21-AS1, CFAP54, STRBP, PPP1R16B, RNU4-77P, VPS11, BICRA-AS2, ENSG00000227803, ENSG00000266282, SACK1G, CYP26C1, FASTKD3, ENTPD5, FAM107A, TXNDC9, KIF19, TMEM259, BEND5, NUDT11, RPSAP65, AF181450.1, ZNF26,
AL132712.1, ENSG00000230710, ALG1L9P, ASB1, WDHD1, RAB8B, MIR3116-1, MIR762, AGBL3, CASQ1, SERPINC1, TRAJ5, C1orf50, CHRNA4, PCDH9, PUS7L, SRPK3, AC068205.2, MYCL, LSM10, AC020910.5, RNY3, MED12, IGLV6-57, GPD1,
DIS3L2, RAB12, DHRS3, ENSG00000259236, RNU6-750P, ENSG00000253991, SH3BP5L, AP3M1, IFT122, AC012506.3, TMTC1, LINC02642, GPER1, AC087518.1, TMEM64, TSR3, AC009292.2, IGLV7-46, ENSG00000228825, ENSG00000271129, ENSG00000230118, GNG3, MANSC1, WFDC10A, ENSG00000253618
